GO term: riboflavin transmembrane transporter activity
Species: Homo sapiens
Database: Gene Ontology annotations
Description: Enables the transfer of riboflavin from one side of a membrane to the other. Riboflavin (vitamin B2) is a water-soluble B-complex vitamin, converted in the cell to FMN and FAD, cofactors required for the function of flavoproteins.
Identifier: GO:0032217
Parent terms: is a vitamin transmembrane transporter activity
Aspect: molecular function
Evidence codes: IBA biological aspect of ancestor; IDA direct assay; IEA electronic annotation; IMP mutant phenotype; TAS traceable author statement

Genes annotated directly (6):
- SLC22A14 (solute carrier family 22 member 14): enables, IDA (part of riboflavin transmembrane transporter activity; occurs in mitochondrial inner membrane) PMID:33882315; IEA
- ABCG2 (ATP binding cassette subfamily G member 2 (JR blood group)): enables, IDA PMID:17145775; IBA
- RTBDN (retbindin): enables, IBA
- SLC52A3 (solute carrier family 52 member 3): enables, IDA PMID:20463145; IDA PMID:21854757; IDA PMID:24264046; IMP PMID:30892938; 3 more
- SLC52A1 (solute carrier family 52 member 1): enables, IDA PMID:20463145; IDA PMID:21854757; TAS; IEA; 1 more
- SLC52A2 (solute carrier family 52 member 2): enables, IDA PMID:20463145; IDA PMID:21854757; TAS; IEA; 1 more
